# autosomal dominant beta thalassemia

Organism: Caenorhabditis elegans
Source: Alliance of Genome Resources disease annotations
Evidence codes: IEA electronic annotation

A beta thalassemia that has material basis in one dominantly inherited mutated HBB gene and signs and symptoms of beta-thalassemia major or beta-thalassemia intermedia.

Associated genes (2):
- glb-14 (Globin domain-containing protein): implicated via orthology, IEA based on HBB (Hsa)
- glb-34 (Globin domain-containing protein): implicated via orthology, IEA based on HBB (Hsa)

Identifier: DOID:0080770
Synonyms: beta thalassemia, dominant inclusion body type; congenital dyserythropoietic anemia, Irish or Weatherall type; inclusion body beta-thalassemia
Parent terms: is a autosomal dominant disease; is a beta thalassemia
